# Absent Toe

Organism: Homo sapiens
Source: Harmonizome dataset DisGeNET Gene-Disease Associations
Set type: disease
Association: gene-disease associations curated from genetic association studies
Measurement: genetic association by data aggregation from genome-wide association and other genetic association studies

Aplasia of a toe. That is, absence of all phalanges of a non-hallux digit of the foot and the associated soft tissues. (Human Phenotype Ontology, HP_0010760)

Genes (8):
- GDF5 (growth differentiation factor 5)
- LMBR1 (limb development membrane protein 1)
- NOTCH1 (notch receptor 1)
- DLL4 (delta like canonical Notch ligand 4)
- RBPJ (recombination signal binding protein for immunoglobulin kappa J region)
- EOGT (EGF domain specific O-linked N-acetylglucosamine transferase)
- ARHGAP31 (Rho GTPase activating protein 31)
- DOCK6 (dedicator of cytokinesis 6)

Link: https://www.disgenet.org/browser/0/1/0/C3553754
